transcription preinitiation complex
Macaca mulatta, Gene Ontology annotations

A protein-DNA complex composed of proteins binding promoter DNA to form the transcriptional preinitiation complex (PIC), the formation of which is a prerequisite for transcription.

Identifier: GO:0097550
Synonyms: DNA-templated transcriptional preinitiation complex; transcriptional pre-initiation complex; transcriptional preinitiation complex
Parent terms: is a protein-DNA complex
Aspect: cellular component
Evidence codes: IBA biological aspect of ancestor; IEA electronic annotation

Genes annotated directly: part of, IBA (4):
GTF2B BRF2 ERCC3 BRF1

Genes annotated directly: part of, IEA (8):
- RECQL5 (RecQ like helicase 5)
- RPRD2 (regulation of nuclear pre-mRNA domain containing 2)
- TAF10 (TATA-box binding protein associated factor 10)
- RPRD1B (regulation of nuclear pre-mRNA domain containing 1B)
- GTF2A1 (general transcription factor IIA subunit 1)
- GTF2H3 (general transcription factor IIH subunit 3)
- RPAP2 (RNA polymerase II associated protein 2)
- RPRD1A (regulation of nuclear pre-mRNA domain containing 1A)
